LSM6 (Saccharomyces cerevisiae): relations recorded in curated interaction databases

LSM6 interacts with AAR2 (IntAct) [PMID 16429126]; BUD31 (IntAct) [PMID 16429126]; CCR4 (BioGRID) [PMID 29158339]; CDC40 (IntAct) [PMID 16429126]; CWC22 (IntAct) [PMID 16429126]; DCP1 (BioGRID) [PMID 10761922]; ECM2 (IntAct) [PMID 16429126]; GNT1 (BioGRID) [PMID 10900456]; HFM1 (IntAct/BioGRID) [PMID 10900456]; ISY1 (IntAct) [PMID 16429126]; LSM1 (IntAct/BioGRID) [PMID 10428970, 10747033, 10900456, 11805826, 14759368, 16429126 and 5 more]; LSM2 (IntAct/BioGRID) [PMID 10428970, 10688190, 10900456, 16429126, 16554755, 20108977 and 2 more]; LSM3 (IntAct/BioGRID) [PMID 10428970, 10747033, 10900456, 14759368, 16554755, 18329667 and 4 more]; LSM4 (IntAct/BioGRID) [PMID 10428970, 10688190, 10900456, 16429126, 16554755, 18467557 and 2 more]; LSM5 (IntAct/BioGRID) [PMID 10428970, 10900456, 11283351, 14759368, 16429126, 16554755 and 4 more]; LSM7 (IntAct/BioGRID) [PMID 10428970, 10900456, 11805826, 16429126, 16554755, 18029398 and 2 more]; LSM8 (IntAct/BioGRID) [PMID 10428970, 10688190, 10747033, 10900456, 16429126, 16554755 and 3 more]; MSL1 (IntAct) [PMID 16429126]; NAB2 (BioGRID) [PMID 19840948]; PAB1 (IntAct) [PMID 16429126]; PGK1 (BioGRID) [PMID 17513695]; PRP19 (IntAct/BioGRID) [PMID 11804584, 16429126]; RPL7A (IntAct) [PMID 16429126]; SEN1 (IntAct) [PMID 18342605]; SNU13 (IntAct) [PMID 26829225].
LSM6 interacts with SSA1 (IntAct) [PMID 19536198]; SSA2 (IntAct) [PMID 16429126]; TCP1 (IntAct) [PMID 19536198]; XRN1 (IntAct/BioGRID) [PMID 14759368, 16429126, 16554755].
LSM6 is in a complex with LSM1 (IntAct) [PMID 14681455, 17513695, 19279404, 23392247, 24139796]; LSM2 (IntAct) [PMID 10369684, 11804584, 14681455, 15075370, 17513695, 19279404 and 4 more]; LSM3 (IntAct) [PMID 10369684, 11804584, 14681455, 15075370, 17513695, 19279404 and 4 more]; LSM4 (IntAct) [PMID 10369684, 11804584, 14681455, 15075370, 17513695, 19279404 and 4 more]; LSM5 (IntAct) [PMID 10369684, 11804584, 14681455, 15075370, 17513695, 19279404 and 4 more]; LSM7 (IntAct) [PMID 10369684, 11804584, 14681455, 15075370, 17513695, 19279404 and 4 more]; LSM8 (IntAct) [PMID 10369684, 11804584, 14681455, 19941820, 22762203, 23392247]; SNU13 (IntAct) [PMID 11804584, 14681455, 19941820, 22762203].